microRNA set: NONHSAG037390
Species: Homo sapiens
Database: miEAA, NPInter mature

microRNAs (3):
hsa-miR-1306-3p hsa-miR-491-3p hsa-miR-502-5p
